Disease: meningoencephalitis
Species: Mus musculus
Database: Rat Genome Database disease ontology annotations
Description: A central nervous system disease that involves encephalitis which occurs along with meningitis.
Identifier: DOID:10554
Synonyms: Cerebromeningitides; Cerebromeningitis; Encephalomeningitides; Encephalomeningitis; Meningoencephalitides
Parent terms: is a Central Nervous System Infections; is a Central Nervous System Viral Diseases; is a meningitis; is a encephalitis
Child terms with annotated genes: Lupus Vasculitis, Central Nervous System (4)
Evidence codes: IEP expression pattern; ISO sequence orthology

Genes annotated directly (3):
- Aif1 (allograft inflammatory factor 1): ISO PMID:16150122
- Cnp (2',3'-cyclic nucleotide 3' phosphodiesterase): IEP PMID:19592007
- Plat (plasminogen activator, tissue): ISO from CTD PMID:1430592

Further genes annotated to more specific terms (4):
Fcgr4, Ina, Itgam, Selp
